# autosomal recessive distal hereditary motor neuronopathy 2

Organism: Xenopus laevis
Source: Alliance of Genome Resources disease annotations
Evidence codes: IEA electronic annotation

A spinal muscular atrophy characterized by autosomal recessive inheritance of distal muscle weakness and muscle wasting primarily affecting the upper and lower limbswith onset typically in the first decade of life that has material basis in homozygous mutation in the SIGMAR1 gene on chromosome 9p13.

Associated genes (1):
- sigmar1.L (sigma non-opioid intracellular receptor 1 L homeolog): implicated via orthology, IEA based on SIGMAR1 (Hsa)

Identifier: DOID:0111065
Synonyms: autosomal recessive distal spinal muscular atrophy 2; dHMNJ; distal hereditary motor neuronopathy, Jerash type; distal hereditary motor neuropathy, autosomal recessive 2; distal hereditary motor neuropathy, Jerash type; distal motor neuropathy, Jerash type
Parent terms: is a autosomal recessive distal hereditary motor neuronopathy
